# severe congenital neutropenia 6

Organism: Xenopus tropicalis
Source: Alliance of Genome Resources disease annotations
Evidence codes: IEA electronic annotation

A severe congenital neutropenia that has material basis in homozygous or compound heterozygous mutation in the JAGN1 gene on chromosome 3p25.3.

Associated genes (1):
- jagn1 (jagunal homolog 1): implicated via orthology, IEA based on JAGN1 (Hsa)

Identifier: DOID:0112134
Synonyms: autosomal recessive severe congenital neutropenia due to JAGN1 deficiency; SCN6; severe congenital neutropenia 6, autosomal recessive
Parent terms: is a severe congenital neutropenia; is a autosomal recessive disease
